SEMA6D (Homo sapiens): relations recorded in curated interaction databases

SEMA6D interacts with APEX1 (BioGRID) [PMID 28986522]; DDX39A (BioGRID) [PMID 32393512]; KRAS (BioGRID) [PMID 34079125]; MAPT (IntAct) [PMID 35063084]; MKRN2 (BioGRID) [PMID 32460013]; RAC1 (BioGRID) [PMID 31871319]; RHOA (BioGRID) [PMID 31871319]; RHOB (BioGRID) [PMID 31871319]; RHOD (BioGRID) [PMID 31871319]; RHOF (BioGRID) [PMID 31871319]; TPM2 (IntAct/BioGRID) [PMID 28514442]; TRIM25 (BioGRID) [PMID 29117863].
SEMA6D is in a complex with NRP1 (CORUM) [PMID 14977921]; PLXNA1 (CORUM) [PMID 14977921].